Lake Victoria marburgvirus - Ozolin: curated Gene Ontology annotations
Source: UniProt-GOA
Evidence codes: IPI physical interaction; ISS sequence or structural similarity

host cell cytoplasm (cellular component, GO:0030430)
- VP35 (Polymerase cofactor VP35): located in, ISS

host cell endomembrane system (cellular component, GO:0033645)
- VP40 (Matrix protein VP40): located in, ISS

host cell late endosome membrane (cellular component, GO:0044185)
- VP40: located in, ISS

host cell plasma membrane (cellular component, GO:0020002)
- VP40: located in, ISS
- GP (Envelope glycoprotein): located in, ISS

virion membrane (cellular component, GO:0055036)
- VP40: located in, ISS
- GP: located in, ISS

GTPase activity (molecular function, GO:0003924)
- L (RNA-directed RNA polymerase L): enables, ISS

protein binding (molecular function, GO:0005515)
- VP40: enables, IPI with UniProtKB:Q96J02 PMID:37100772

negative stranded viral RNA replication (biological process, GO:0039689)
- L: involved in, ISS

negative stranded viral RNA transcription (biological process, GO:0039697)
- L: involved in, ISS
